centriole elongation (GO:0061511)
Mus musculus, miEAA, GO Annotations indirect mature

microRNAs (2):
- mmu-miR-875-5p
- mmu-miR-374c-5p
